# regulation of actin nucleation

Organism: Drosophila melanogaster
Source: Gene Ontology annotations
Aspect: biological process
Evidence codes: IBA biological aspect of ancestor; IMP mutant phenotype

Any process that modulates the frequency, rate or extent of actin nucleation, the initial step in the formation of an actin filament in which actin monomers combine to form a new filament.

Genes annotated directly (2):
- SCAR (SCAR): involved in, IMP PMID:21900504
- Strump (Strumpellin): involved in, IBA

Further genes annotated to more specific terms (19):
SWIP, Hem, nwk, Cortactin, HSPC300, Cip4, flr, FAM21, gish, Whamy, Naus, CCDC53, LRR, Abi, GMF, wash, PICK1, Cyfip, Arfip

Identifier: GO:0051125
Parent terms: is a regulation of actin filament organization
Regulates: regulates actin nucleation
Child terms with annotated genes: regulation of Arp2/3 complex-mediated actin nucleation (18); negative regulation of actin nucleation (4); positive regulation of actin nucleation (5)
